Organism: Danio rerio
Source: Gene Ontology annotations
Aspect: biological process
Evidence codes: IBA biological aspect of ancestor; IEA electronic annotation; ISS sequence or structural similarity

Genes annotated directly (4):
- jmy (junction mediating and regulatory protein, p53 cofactor): involved in, ISS; IBA
- washc1 (WASH complex subunit 1): involved in, IEA; ISS; IBA
- actr2b (actin related protein 2b): involved in, ISS; IBA
- actr2a (actin related protein 2a): involved in, ISS; IBA

GO term: Arp2/3 complex-mediated actin nucleation
The actin nucleation process in which actin monomers combine to form a new branch on the side of an existing actin filament; mediated by the Arp2/3 protein complex and its interaction with other proteins.
Identifier: GO:0034314
Synonyms: actin filament branch nucleation; branched actin filament nucleation
Parent terms: is a actin nucleation
